iModulon: entC-menF-KO
Species: Escherichia coli K-12
Database: iModulonDB, PRECISE 278
Function: Accounts for entC and menF knock-outs
Category: Genomic Alterations
Method: independent component analysis of RNA-seq profiles; genes with weights of opposite sign move in opposite directions

Genes (3):
- entC (isochorismate synthase EntC): weight +0.494
- menF (isochorismate synthase MenF): weight +0.312
- menD (2-succinyl-5-enolpyruvyl-6-hydroxy-3-cyclohexene-1-carboxylate synthase): weight -0.123
